# hereditary spastic paraplegia 46

Organism: Homo sapiens
Source: GenCC gene-disease validity submissions

Genes (1):
- GBA2 (glucosylceramidase beta 2): strong (autosomal recessive, Labcorp Genetics (formerly Invitae)) PMID:23332916 PMID:23332917; supportive (autosomal recessive, Orphanet) PMID:23332916; definitive (autosomal recessive, G2P) PMID:23332917; strong (autosomal recessive, PanelApp Australia) PMID:23332916 PMID:23332917

Identifier: MONDO:0013737
